Pleomorphic xanthoastrocytoma
Homo sapiens, Enrichr library Rare Diseases GeneRIF ARCHS4 Predictions

Set type: genes associated with a disease
Resource: https://www.ncbi.nlm.nih.gov/gene/about-generif

Genes (200):
ADRM1 AHCY AIMP2 ALG3 ALYREF APRT ATP5MC1 AURKAIP1 AURKB BIRC5 C1QBP CCT5 CCT7 CD320 CDC20 CDT1 CENPM CHCHD10 CLPP COMTD1 CYC1 DCXR DDT DDX54 DGCR6L
DNPH1 DPH2 DTYMK E2F1 EBP ECH1 ECHS1 EIF3I EIF4EBP1 EIF5A EIF6 FAM174C FASTKD4 GADD45GIP1 GAL GPS1 GPX4 GRWD1 H1-2 H1-3 H1-4 H1-5 H2AC11 H2AC12 H2AC13
H2AC14 H2AC15 H2AC16 H2AC17 H2AC18 H2AC20 H2AC21 H2AC25 H2AC4 H2AC7 H2AC8 H2AX H2BC10 H2BC11 H2BC12 H2BC12L H2BC13 H2BC14 H2BC15 H2BC17 H2BC18 H2BC27P H2BC4 H2BC5 H2BC7
H2BC9 H3C10 H3C11 H3C12 H3C13 H3C14 H3C15 H3C2 H3C3 H3C4 H3C7 H3C8 H4C1 H4C11 H4C14 H4C16 H4C2 H4C4 H4C5 H4C9 HMX1 HSD17B10 HSPBP1 IFRD2 IMP3
LAGE3 LSM4 MAD2L2 MCM2 MCM5 MCRS1 MEA1 METTL26 MRPL11 MRPL12 MRPL14 MRPL28 MRPL37 MRPL4 MRPS12 MRPS16 MRPS2 MRPS24 MRPS34 MTFP1 MTX1 MYBBP1A MZT2B NAA10 NAXE
NDUFS8 NHP2 NME1 NME2 NME3 NOC4L NPM3 NR2F6 NUTF2 PHB1 PHB2 PKMYT1 PMF1 POLD2 POLR2E POP7 PPIA PPP1R14B PRDX1 PRDX3 PRDX4 PRELID1 PRMT1 PSMA3 PSMA7
PSMB3 PSMB4 PSMB6 PSMD8 PUSL1 RAC3 RAN RANBP1 RBM42 RNASEH2A RNASEH2C RP1-34B20.21 RP11-490H24.5 RPL18A RPL27 RPS15 RRP1 RRP7A SAC3D1 SAMD11 SF3B5 SHMT2 SIGMAR1 SIVA1 SLC25A1
SLC25A10 SLC33A2 SNRPA SNRPB SNRPD3 SPC24 SRM SSNA1 STOML2 STRA13 TBX1 THOC3 THOP1 TIMM13 TK1 TMEM141 TOMM22 TOMM5 TPI1 TRIP6 TUBG1 TUFM UBE2S WDR18 ZMYND19
